Organism: Homo sapiens
Source: ChEA3 tissue library, heart
Content: genes co-expressed with the factor in samples of this tissue

Co-expressed genes (300):
ZNF180 ZNF627 FIGNL1 LRRC40 ZNF443 ATF2 KIAA1586 ZW10 ETAA1 ZBTB33 ZMYM1 DCLRE1A ZKSCAN4 THAP12 POLR2B AASDH IFT88 TXNDC16 SRBD1 SIKE1 ARL6 SMAD5 ZUP1 ASTE1 ZNF12
SMARCAD1 CMTR2 WDR35 EXOC5 SLC30A6 ELMOD2 MAPK8 ZNF518B CDC23 SKIC3 NOC3L AP1AR ZNF644 ZNF700 RNGTT DESI2 MANEA FANCL VPS54 NBN ZNF501 SAXO6 NEDD1 ZNF35 ZDHHC13
PIK3R4 WDCP AGPS ZNF614 NUDT21 WDR48 PPP4R3A METTL18 TOPBP1 ZBTB6 CEP162 PPP4R1 APAF1 OSBPL8 GORAB PALS1 ZNF836 TRMT11 SF3B1 ZNF616 CRNKL1 UBA6 TMTC3 ARMCX5 NUP58
FANCB LRP6 MAP10 SEPTIN10 ZNF416 MED23 RBAK MEX3C BBS10 CCDC15 CD2AP MIB1 ADGRL2 LIN54 ZSCAN12 RYK PDIK1L TOPORS RMI1 DCK UHRF2 PIBF1 ZMYM4 NCBP1 ZFYVE9
PRPF39 INTS2 MIS18BP1 WDR5B TPP2 TNPO1 ACTL6A ZNF138 EFCAB7 GPSM2 ZBED8L TAF2 ZFP62 ESCO2 UBTD2 VMA21 RLF DCPH1 CUL2 ZNF678 NUDCD1 ETNK1 ESCO1 ZNF329 C4orf46
ZBTB41 ZNF749 DDX50 USP1 GDI2 SPATA7 RAD54B STAG1 TRIM37 PPWD1 GMFB ARHGAP12 ZNF146 DHX40 ZSCAN26 ZBTB1 ZCCHC4 GPD2 TOP2B ZNF432 ARL5B PGBD1 WDR36 RALGPS2 DDX20
PANK3 ZNF214 ERI2 THUMPD1 HYLS1 ZNF184 SMU1 TTK MIS12 FBXO34 LEMD3 ZNF14 GPATCH2 MPHOSPH9 NDC1 GSTCD KBTBD2 COG3 MLH3 TRIM36 KLHL9 WDR75 ANAPC1 PCGF6 CCNT2
ZNF737 MIER3 ATG5 SOCS4 ZBTB34 DPY19L1 RAD51B SUV39H2 IREB2 ZNF254 ZNF654 SUDS3 MAP2K4 ZNF681 PKN2 CFAP418 KIAA1143 VEZT RBM27 HAUS6 SRFBP1 MTNAP1 SWT1 GEN1 RARB
GSKIP CGGBP1 ZNF155 ZNF449 RBBP8 PRDM10 SLC18B1 SNX4 ZNF776 RANBP2 ICE1 TMEM184C LSM11 PMS1 ZNF623 TAF1B SMC6 SPIN1 SLF1 XPO1 RBM45 ZNF230 ARFGEF1 TRNT1 RADX
RPS6KC1 ZNF107 CDKAL1 JMJD1C FOXN2 ZNF92 CLTC ZNF594 MAP3K7 U2SURP ZNF510 ZDHHC17 CARNMT1 SACM1L VPS35 FASTKD3 BAG4 ITCH ZNF709 SENP5 STYX CEP170 MATR3 CDK14 POLR3F
ICE2 GAS2L3 FPGT CNOT6 COPB1 TAF9B RNF138 LIN7C SUZ12 PRORP RP11-366M4.11 SLC71A1 CEP55 RCBTB1 ZNF473 CCDC121 ZGRF1 ZNF669 ZNF606 ANKRD50 XRCC5 ZKSCAN5 ATL2 YOD1 KNSTRN
PTBP2 NRIP1 ZNF84 SKIL WAPL FAM111B CCDC88A TP53BP1 TTC27 ZNF28 REST ZIK1 LDAH CEP57 STT3B YES1 PIK3C3 TBC1D31 KCTD3 YAE1 GABPB1 TCF12 EXOC1 SELENOI PDS5B

Transcription factor: ZNF823 (zinc finger protein 823)
